# mmu-let-7a-1-3p

Organism: Mus musculus
Source: RegNetwork

Targets (143):
Gas1, 1110004F10Rik, Adrb2, Dcaf1, F3, Zfp644, Sptbn1, Bmal1, Mycn, Tra2a, Paqr9, Zmym6, Nrxn1, Carmil3, Mycbp, Cnot6, Tceal9, Kctd15, Col13a1, Id1, Sh3gl3, Snai1, Rfx1, Bltp1, Pum1,
Pds5b, Paxbp1, Jag2, Acap2, Rnf34, Rhot1, Dennd2b, Plcl2, Mon2, Eif4a1, Arx, Ppp4r3b, Akap9, Crispld1, Rad21, Zfyve21, Isoc1, Bod1l, Lrrc4, Adgrb3, Cry1, Mark1, Ripply2, Wtap, Grm3,
Fzd5, Rbm5, Pik3c2a, Bach2, Map2k3, Man1a2, Yes1, Zfp704, Arfgef2, Kif21a, Neurog2, Snx14, Slc38a1, Asap2, Dock11, Rlf, Cnksr3, Lsm14a, Fbxo34, Filip1l, Usp25, Nasp, Cacna2d1, D3Ertd751e, Rsf1,
Olfml2b, Hat1, Scamp1, ORF61, Cilk1, Nlgn1, Tut4, Ebf3, Elovl7, Tmem39a, Prrc2a, Pcdh19, Hivep1, Itga6, Tcf20, Zmym4, Ubqln2, Fbxo38, Cntn1, Zbtb22, Syvn1, Smarcb1, Fam43a, Ca10, Btf3l4,
Zmym2, Pcdh8, Rab33a, Epc1, Nr3c1, Rbbp7, Rerg, Ubr5, Clasp2, Fat3, Smoc1, Dcaf6, Ptpn12, Creld2, Lrif1, Zfand3, Med6, Tshz3, Cnbp, Ptpra, Pum2, Fa2h, Pnrc1, Cul1, Hmgn2,
Zfpm2, Nfkbia, Pik3r4, Marcks, Ppp4r2, Opa1, Arid4b, Pspc1, Med13, Hmgb2, Atp6v1h, Casp8ap2, Klhdc2, Slc18a2, Cpne2, Dusp7, Mitf, Scx
